Disease: autoimmune lymphoproliferative syndrome
Species: Rattus norvegicus
Database: Alliance of Genome Resources disease annotations
Description: A hypersensitivity reaction type IV disease that is an inherited disorder in which the body cannot properly regulate the number of immune system cells (lymphocytes). It is characterized by the production of an abnormally large number of lymphocytes. Accumulation of excess lymphocytes results in enlargement of the lymph nodes, the liver, and the spleen.
Identifier: DOID:6688
Synonyms: ALPS; autoimmune lymphoproliferative syndromes; Canale-Smith syndrome
Parent terms: is a lymphoproliferative syndrome; is a hypersensitivity reaction type IV disease; is a autoimmune disease
Child terms with annotated genes: autoimmune lymphoproliferative syndrome type 2B (1); autoimmune lymphoproliferative syndrome type 4 (1); autoimmune lymphoproliferative syndrome type 3 (1)
Evidence codes: IEA electronic annotation

Associated genes (3):
- Faslg (Fas ligand): implicated via orthology, IEA based on FASLG (Hsa), Fasl (Mmu)
- Fas (Fas cell surface death receptor): implicated via orthology, IEA based on FAS (Hsa), Fas (Mmu)
- Ctla4 (cytotoxic T-lymphocyte-associated protein 4): implicated via orthology, IEA based on CTLA4 (Hsa)

Further genes annotated to more specific terms (3):
Casp8 Nras Prkcd
